GOBP_REGULATION_OF_KETONE_METABOLIC_PROCESS
Homo sapiens, MSigDB 2026.2.Hs, GO biological process

regulation of ketone metabolic process

Exact source: GO:0010565

Members (140):
ABCB11, ABCD1, ABCD2, ACACB, ACADL, ACADVL, ADCK2, ADIPOQ, ADM, AKR1C3, AKT1, AKT2, ANGPTL4, APOA4, APOA5, APOC1, APOC2, APOC3, APPL2, AVP, AVPR1A, BCKDK, BGLAP, BMP2, BMP5,
BMP6, BRCA1, CAV1, CD74, CEACAM1, CES1, CLCN2, COP1, CPT1A, CREB1, CYP7A1, DAB2, DCAF5, DGAT2, DGKQ, DKK3, DKKL1, EDN1, EDN2, EGR1, EIF6, ELOVL5, ERLIN1, ERLIN2, ETFBKMT,
FABP3, FABP5, FANCD2OS, FGF19, FGFR4, GDF15, GGCX, GHSR, GIP, GPIHBP1, GPRC6A, H6PD, IL1B, INS, IRS1, IRS2, KAT2B, KIF12, KLHL25, LONP2, LPGAT1, MFSD2A, MID1IP1, MIR132, MIR182,
MIR185, MIR204, MIR30C1, MIR33A, MIR342, MIR548P, MIR766, MIR96, MLXIPL, MLYCD, MTLN, NCOR1, NCOR2, NME1, NR1D1, NR1H2, NR1H3, NR1H4, PANK2, PDK1, PDK2, PDK3, PDK4, PDP1, PDPR,
PGK1, PIBF1, PLA2G3, PLAA, PLIN5, PPARA, PPARD, PPARG, PPARGC1A, PPTC7, PRKAG2, PRMT3, PROX1, PTGS2, RDH10, REST, SIRT1, SIRT2, SIRT4, SIRT5, SLC22A13, SLC45A3, SOX9, STAR, STARD4,
TPK1, TRIB3, TWIST1, TYSND1, UBR4, UGT1A1, UGT1A10, UGT1A3, UGT1A4, UGT1A6, UGT1A7, UGT1A8, UGT1A9, WDTC1, WNT4
